# Sodium Salicylate

Organism: Homo sapiens
Source: Harmonizome dataset CTD Gene-Chemical Interactions
Set type: chemical
Association: gene-chemical associations by manual literature curation
Measurement: association by literature curation

An organic molecular entity that has formula C7H5O3.Na. (Chemical Entities of Biological Interest Ontology, CHEBI_9180)

Genes (34):
- RPS6KB1 (ribosomal protein S6 kinase B1)
- SCARB1 (scavenger receptor class B member 1)
- IL1B (interleukin 1 beta)
- SOD2 (superoxide dismutase 2)
- TP53 (tumor protein p53)
- MAPK1 (mitogen-activated protein kinase 1)
- PTGS2 (prostaglandin-endoperoxide synthase 2)
- JUN (Jun proto-oncogene, AP-1 transcription factor subunit)
- NOS2 (nitric oxide synthase 2)
- IGF1 (insulin like growth factor 1)
- PARP1 (poly(ADP-ribose) polymerase 1)
- STAT6 (signal transducer and activator of transcription 6)
- GSN (gelsolin)
- FOXO3 (forkhead box O3)
- IL6 (interleukin 6)
- HSPA1B (heat shock protein family A (Hsp70) member 1B)
- CASP3 (caspase 3)
- EGF (epidermal growth factor)
- NOS3 (nitric oxide synthase 3)
- ANXA5 (annexin A5)
- CDKN1A (cyclin dependent kinase inhibitor 1A)
- PEPD (peptidase D)
- CASP1 (caspase 1)
- CASP8 (caspase 8)
- TNF (tumor necrosis factor)
- SLC26A5 (solute carrier family 26 member 5)
- NFKBIA (NFKB inhibitor alpha)
- IFNG (interferon gamma)
- MCL1 (MCL1 apoptosis regulator, BCL2 family member)
- NFKB1 (nuclear factor kappa B subunit 1)
- HSF1 (heat shock transcription factor 1)
- IKBKB (inhibitor of nuclear factor kappa B kinase subunit beta)
- MAPK3 (mitogen-activated protein kinase 3)
- RELA (RELA proto-oncogene, NF-kB subunit)

Link: http://ctdbase.org/detail.go?type=chem&acc=D012980
